Relations of Homo sapiens ZNF132 in curated interaction databases, through Pathway Commons

ZNF132 interacts with EPHA1 (IntAct) [PMID 31413325].